Organism: Homo sapiens
Source: DisGeNET, curated associations
Class: Congenital Abnormality

Associated genes (39):
- IRF6 (interferon regulatory factor 6): score 0.90; CTD, ORPHANET; 4 papers
- TP63 (tumor protein p63): score 0.72; CTD, GENOMICS_ENGLAND, ORPHANET; 3 papers
- MSX1 (msh homeobox 1): score 0.70; GENOMICS_ENGLAND, ORPHANET; 2 papers
- NECTIN1 (nectin cell adhesion molecule 1): score 0.64; GENOMICS_ENGLAND, ORPHANET; 2 papers
- BMP4 (bone morphogenetic protein 4): score 0.43; GENOMICS_ENGLAND; 0 papers
- FGFR1 (fibroblast growth factor receptor 1): score 0.43; CTD; 1 papers
- PTCH1 (patched 1): score 0.42; CTD; 1 papers
- PHF8 (PHD finger protein 8): score 0.42; GENOMICS_ENGLAND; 0 papers
- ABCA4 (ATP binding cassette subfamily A member 4): score 0.41; CTD; 1 papers
- TFAP2A (transcription factor AP-2 alpha): score 0.41; GENOMICS_ENGLAND; 1 papers
- FGF8 (fibroblast growth factor 8): score 0.40; CTD; 1 papers
- GRHL3 (grainyhead like transcription factor 3): score 0.40; GENOMICS_ENGLAND; 0 papers
- MTHFR (methylenetetrahydrofolate reductase): score 0.39; CTD; 1 papers
- SUMO1 (small ubiquitin like modifier 1): score 0.32; CTD; 1 papers
- FGF3 (fibroblast growth factor 3): score 0.31; CTD; 1 papers
- FGF7 (fibroblast growth factor 7): score 0.31; CTD; 1 papers
- FGF10 (fibroblast growth factor 10): score 0.31; CTD; 1 papers
- FGFR2 (fibroblast growth factor receptor 2): score 0.31; CTD; 1 papers
- MTR (5-methyltetrahydrofolate-homocysteine methyltransferase): score 0.31; CTD; 1 papers
- SLC19A1 (solute carrier family 19 member 1): score 0.31; CTD; 1 papers
- TCN2 (transcobalamin 2): score 0.31; CTD; 1 papers
- TYMS (thymidylate synthetase): score 0.31; CTD; 1 papers
- MAFB (MAF bZIP transcription factor B): score 0.31; CTD; 1 papers
- TBX22 (T-box transcription factor 22): score 0.31; GENOMICS_ENGLAND; 1 papers
- FGF2 (fibroblast growth factor 2): score 0.30; CTD; 1 papers
- FGF9 (fibroblast growth factor 9): score 0.30; CTD; 1 papers
- FGFR3 (fibroblast growth factor receptor 3): score 0.30; CTD; 1 papers
- MYC (MYC proto-oncogene, bHLH transcription factor): score 0.30; CTD; 1 papers
- NOS3 (nitric oxide synthase 3): score 0.30; CTD; 1 papers
- TFAP2B (transcription factor AP-2 beta): score 0.30; GENOMICS_ENGLAND; 0 papers
- THAS (thoracoabdominal syndrome): score 0.30; CTD; 1 papers
- SPRY2 (sprouty RTK signaling antagonist 2): score 0.30; CTD; 1 papers
- MTHFS (methenyltetrahydrofolate synthetase): score 0.30; CTD; 1 papers
- BHMT2 (betaine--homocysteine S-methyltransferase 2): score 0.30; CTD; 1 papers
- PLEKHA5 (pleckstrin homology domain containing A5): score 0.30; GENOMICS_ENGLAND; 1 papers
- ESRP2 (epithelial splicing regulatory protein 2): score 0.30; GENOMICS_ENGLAND; 1 papers
- FBXO11 (F-box protein 11): score 0.30; GENOMICS_ENGLAND; 1 papers
- PLEKHA7 (pleckstrin homology domain containing A7): score 0.30; GENOMICS_ENGLAND; 1 papers
- RSPO2 (R-spondin 2): score 0.30; GENOMICS_ENGLAND; 0 papers

Disease: Cleft upper lip
UMLS: C0008924
